Organism: Homo sapiens
Source: Enrichr library ARCHS4 IDG Coexp
Set type: genes whose expression correlates most with the named gene across public RNA-seq samples
Resource: http://amp.pharm.mssm.edu/archs4

Genes (299):
KHDRBS2 WNK3 EPHA7 PRDM5 UBE3D ALDOC PIAS2 SKA1 KCTD8 ZIC5 CMC2 AC156455.2 CNTN3 MAD2L1 RIF1 KNOP1 OPHN1 HHLA1 USP44 FASTKD1 ZNF70 CKS2 PAICS MORF4L1 GABRA1
SLC24A2 MIS18A PCDHA9 FOXI3 RPP30 EIF4E TOGARAM2 PCLAF DPPA4 CHAF1B AC073065.3 HCN1 RRP15 PTBP2 GABRB3 CHEK1 DPYSL2 POLR1G ASB3 ZNF826P ZNF445 FAM133B MRPL42 KLHL23 LINC02898
C18orf54 VASH2 PVALB SEMA6A ZNF732 SRSF3 PAPLN ZNF681 LARGE1 NFIA MTF2 SALL2 HDAC2 ST18 CACNB4 LYRM4 PCP2 L1TD1 PSMA2 TTF2 ZNF793 SLC16A1 SPATA6L TEX10 CRIPTO
SLC25A12 TCF7L1 ERVMER34-1 GJC1 PHC1 ZNF850 CEP76 ZNF813 NPM1 INTU FAM221A RP11-240B13.2 ZNF8 POLR3K HSPA4L SNRPD1 ZKSCAN3 ZNF462 C4orf36 MMS22L ZNF215 DDX18 CBX5 ZNF121 ANKRD18CP
MCF2L2 NLGN4X HYKK CFAP92 CTTNBP2 CRIPTO3 JAKMIP2 MSH2 POU5F2 GPR137C TERF1 ZNF737 ZNF667 ELOVL6 CTC-359D24.3 SHISA9 MRPS17 ZGRF1 CTD-2311M21.2 TMEM170A SUMO1 HUNK SLC7A3 MYEF2 KCNAB1
ARMH4 NR6A1 BAG4 GLB1L3 BTF3L4 SIKE1 CTD-2554C21.2 ASNS HSP90AB1 BARD1 LIN28A NASP FKBP3 GRIK1 OR7E12P SCAI ELMOD1 LDHAL6CP SET G2E3 ACTG1P22 RASAL2 HDX PCDHA10 NPFFR1
SYT16 GINS1 BTBD8 PSIP1 LCTL LDHB RP11-386I23.1 L2HGDH UGP2 PCDHB13 TMEM236 VRK1 HELLS GRM1 LRP8 HYCC1 SMPDL3B SALL4 XKR4 TPTEP1 RAD54B APELA TCF4 CALB1 NUP43
ZFP42 ZIC2 PTPRR PRDM14 OR7A19P SUMO2 CXADR HSPE1 HTR5A RPL17P40 ORC4 SNRPN ZNF519 ZNF486 ZNF738 EXOSC8 ESF1 EEF1E1 ZNF774 NLGN4Y SLC1A6 CDKAL1 PDE4C FGF13 LSM12
ZNF814 KCNQ3 SNRPG RP11-486M3.3 SUZ12P1 SPC25 LRRC49 GRM7 STRBP ZNF714 MDH1 PLPPR4 NANOG NFYB CACNA1G SPC24 RP11-646I6.3 TRIM71 ESCO2 ZNF286A CECR2 DCHS2 VRTN UBE2V2 SRSF10
ZNF443 ABHD12B MGAT4C HMGN5 ACOXL ARID1B SINHCAF RFC4 ZNF385D TRDMT1 NOP56P2 ITPR1 DGKH RB1CC1 LARP7 SARNP SNRPF RNFT2 KCNIP4 LSM5 PTPRG GNG13 USP46 AGO1 CENPK
TBL1XR1 PDP2 OLA1P2 SSB HAUS1 JARID2 PGAP1 LRRN1 H2AZ1 PRIM2 JADE1 CALM2 ZNF788P LARS1 SHISA6 BCAT1 XRCC2 RP11-74M13.4 CA8 POLR3G CHEK2 SLC39A10 ACVR2B PCP4 TRPC3
RP11-153M7.3 AASS PPAT SEPHS1 NDUFAF4 DEPDC1B RAN CMSS1 PCDHA4 SERF1B HMGB1 RAD1 INO80C WDR12 RP11-307A17.2 GULP1 TOMM5 DPP10 SMC3 NBEAP1 RPL39L IGF2BP3 DYNAP DCLRE1C

Set: GPR63 IDG GPCR ARCHS4 coexpression
